# potassium ion leak channel activity

Organism: Saccharomyces cerevisiae S288C
Source: Gene Ontology annotations
Aspect: molecular function
Evidence codes: IBA biological aspect of ancestor

Enables the transport of a potassium ion across a membrane via a narrow pore channel that is open even in an unstimulated or 'resting' state.

Genes annotated directly (1):
- TOK1 (Tok1p): enables, IBA

Identifier: GO:0022841
Parent terms: is a potassium channel activity; is a leak channel activity
